Spondylolysis
Homo sapiens, Human Phenotype Ontology gene annotations

Spondylolysis is an osseous defect of the pars interarticularis, thought to be a developmental or acquired stress fracture secondary to chronic low-grade trauma.

Identifier: HP:0003304
Parent terms: is a Abnormality of the vertebral column

Genes with this phenotype in their diseases (8):
- FLNB (filamin B): Larsen syndrome (OMIM:150250)
- RUNX2 (RUNX family transcription factor 2): cleidocranial dysplasia 1 (OMIM:119600)
- ZFX (zinc finger protein X-linked): intellectual developmental disorder, X-linked, syndromic 37 (OMIM:301118, 1/18)
- AGA (aspartylglucosaminidase): aspartylglucosaminuria (OMIM:208400)
- ALPK3 (alpha kinase 3): cardiomyopathy, familial hypertrophic 27 (OMIM:618052, 2/10)
- CTSK (cathepsin K): Pycnodysostosis (ORPHA:763, occasional); pycnodysostosis (OMIM:265800)
- FLNA (filamin A): otopalatodigital syndrome type 2 (OMIM:304120)
- LMX1B (LIM homeobox transcription factor 1 beta): Nail-patella syndrome (ORPHA:2614, occasional)
